Organism: Candida parapsilosis CDC317
Source: Gene Ontology annotations
Aspect: biological process
Evidence codes: IEA electronic annotation

Genes annotated directly (1):
- CPAR2_400010 (tRNA adenylyltransferase): acts upstream of or within, IEA

GO term: mitochondrial tRNA 3'-end processing
The process in which the 3' end of a pre-tRNA molecule is converted to that of a mature tRNA in the mitochondrion.
Identifier: GO:1990180
Synonyms: tRNA 3' processing in mitochondria; tRNA 3' processing in mitochondrion; tRNA 3'-end processing in mitochondria
Parent terms: is a mitochondrial RNA 3'-end processing; is a tRNA 3'-end processing; is a mitochondrial tRNA processing
